Organism: Arabidopsis thaliana
Source: Gene Ontology annotations
Aspect: biological process
Evidence codes: IEP expression pattern; IMP mutant phenotype

Genes annotated directly (8):
- AMP1 (Peptidase M28 family protein): acts upstream of or within, IMP PMID:38781292
- CGA1 (cytokinin-responsive gata factor 1): involved in, IMP PMID:22102866
- PES2 (Esterase/lipase/thioesterase family protein): involved in, IEP PMID:22623494
- GNC (GATA type zinc finger transcription factor family protein): involved in, IMP PMID:22102866
- DMP1 (transmembrane protein, putative (DUF679 domain membrane protein 1)): involved in, IEP PMID:20712629; IEP PMID:22530652
- PES1 (Esterase/lipase/thioesterase family protein): involved in, IEP PMID:22623494
- AT4G24310 (transmembrane protein, putative (DUF679)): involved in, IEP PMID:20712629
- AT4G18425 (transmembrane protein, putative (DUF679)): involved in, IEP PMID:20712629

Further genes annotated to more specific terms (129):
- AGL42 (AGAMOUS-like 42)
- ALD1 (AGD2-like defense response protein 1)
- ALPHA DOX2 (alpha dioxygenase)
- APG5 (autophagy protein Apg5 family)
- APG7 (ThiF family protein)
- ARF1
- ARF2 (auxin response factor 2)
- ASP3 (aspartate aminotransferase 3)
- AT1G01230 (ORMDL family protein)
- AT1G11700 (senescence regulator (Protein of unknown function, DUF584))
- AT1G25320 (Leucine-rich repeat protein kinase family protein)
- AT1G29640 (senescence regulator (Protein of unknown function, DUF584))
- AT1G31040 (PLATZ transcription factor family protein)
- AT1G61930 (senescence regulator (Protein of unknown function, DUF584))
- AT1G64360 (uncharacterized protein)
- AT1G66330 (senescence-associated family protein)
- AT2G25625 (histone deacetylase-like protein)
- AT2G28400 (senescence regulator (Protein of unknown function, DUF584))
- AT2G31690 (alpha/beta-Hydrolases superfamily protein)
- AT2G34340 (senescence regulator (Protein of unknown function, DUF584))
- AT2G41060 (RNA-binding (RRM/RBD/RNP motifs) family protein)
- AT2G44300 (Bifunctional inhibitor/lipid-transfer protein/seed storage 2S albumin superfamily protein)
- AT3G14067 (Subtilase family protein)
- AT3G15010 (RNA-binding (RRM/RBD/RNP motifs) family protein)
- AT3G15040 (senescence regulator (Protein of unknown function, DUF584))
- AT3G27110 (Peptidase family M48 family protein)
- AT3G45210 (transcription initiation factor TFIID subunit (Protein of unknown function, DUF584))
- AT3G60800 (DHHC-type zinc finger family protein)
- AT3G62080 (SNF7 family protein)
- AT4G04630 (senescence regulator (Protein of unknown function, DUF584))
- AT4G10500 (2-oxoglutarate (2OG) and Fe(II)-dependent oxygenase superfamily protein)
- AT4G21930 (senescence regulator (Protein of unknown function, DUF584))
- AT4G21970 (senescence regulator (Protein of unknown function, DUF584))
- AT4G22750 (DHHC-type zinc finger protein)
- AT4G26950 (senescence regulator (Protein of unknown function, DUF584))
- AT4G30790 (autophagy-like protein)
- AT5G03230 (senescence regulator (Protein of unknown function, DUF584))
- AT5G08560 (transducin family protein / WD-40 repeat family protein)
- AT5G16470 (zinc finger (C2H2 type) family protein)
- AT5G19700 (MATE efflux family protein)
- AT5G39520 (hypothetical protein (DUF1997))
- AT5G42000 (ORMDL family protein)
- AT5G45630 (senescence regulator (Protein of unknown function, DUF584))
- AT5G47390 (myb-like transcription factor family protein)
- AT5G60680 (transcription initiation factor TFIID subunit (Protein of unknown function, DUF584))
- ATAF2 (NAC (No Apical Meristem) domain transcriptional regulator superfamily protein)
- AtATG18a (Transducin/WD40 repeat-like superfamily protein)
- ATB' GAMMA (Protein phosphatase 2A regulatory B subunit family protein)
- ATCES1 (Alkaline phytoceramidase (aPHC))
- ATE1
- ATG2
- ATH13 (ABC2 homolog 13)
- AtS40-3 (AtS40-3)
- BFN1 (bifunctional nuclease i)
- CCX4 (cation calcium exchanger 4)
- CHI (chitinase)
- COR15A (cold-regulated 15a)
- COR15B (cold regulated 15b)
- CPR5 (CPR5 protein)
- CRK3
- DML3 (demeter-like protein 3)
- DMR6 (2-oxoglutarate (2OG) and Fe(II)-dependent oxygenase superfamily protein)
- EIN2 (NRAMP metal ion transporter family protein)
- ESC (Putative AT-hook DNA-binding family protein)
- ESP
- GAMMA-VPE (gamma vacuolar processing enzyme)
- GSL05 (glucan synthase-like 5)
- GSR 1 (uncharacterized protein)
- HAI1 (PP2C protein (Clade A protein phosphatases type 2C))
- HK3 (histidine kinase 3)
- KIN10 (SNF1 kinase homolog 10)
- LAP2 (Cytosol aminopeptidase family protein)
- LARP1b (winged-helix DNA-binding transcription factor family protein)
- LARP1c (winged-helix DNA-binding transcription factor family protein)
- LTI65 (CAP160 protein)
- LTI78 (low-temperature-responsive protein 78 (LTI78) / desiccation-responsive protein 29A (RD29A))
- MAP18 (microtubule-associated protein 18)
- MED32 (mediator of RNA polymerase II transcription subunit-like protein)
- MES16 (methyl esterase 16)
- MKK9 (MAP kinase kinase 9)
- MLO12 (Seven transmembrane MLO family protein)
- MPK6 (MAP kinase 6)
- MSL10 (mechanosensitive channel of small conductance-like 10)
- NAC017 (NAC domain containing protein 17)
- NAC042 (NAC domain containing protein 42)
- NAC053 (NAC domain containing protein 53)
- NAC074 (NAC domain containing protein 74)
- NAC083 (NAC domain containing protein 83)
- NAC3 (NAC domain containing protein 3)
- NAC6 (NAC domain containing protein 6)
- NAP (NAC-like, activated by AP3/PI)
- NEET (2 iron, 2 sulfur cluster binding protein)
- NRT1.5 (nitrate transporter 1.5)
- NUC (C2H2-like zinc finger protein)
- OCT1 (organic cation/carnitine transporter1)
- PAD4 (alpha/beta-Hydrolases superfamily protein)
- PSAT1 (phospholipid sterol acyl transferase 1)
- PTF1 (plastid transcription factor 1)
- RCA (rubisco activase)
- RIN13 (RPM1 interacting protein 13)
- RLP41 (receptor like protein 41)
- RPN10 (regulatory particle non-ATPase 10)
- RR2 (response regulator 2)
- RSH1 (RELA/SPOT homolog 1)
- RSH3
- SAG12 (senescence-associated gene 12)
- SAG20 (senescence associated gene 20)
- SAG21 (senescence-associated gene 21)
- SAG29 (senescence-associated gene 29)
- SARK (Leucine-rich repeat protein kinase family protein)
- SAUL1 (senescence-associated E3 ubiquitin ligase 1)
- SERK4 (somatic embryogenesis receptor-like kinase 4)
- SR1
- SRG1 (senescence-related gene 1)
- TCP10 (TCP domain protein 10)
- TCP17 (TCP domain protein 17)
- TCP3 (TEOSINTE BRANCHED 1, cycloidea and PCF transcription factor 3)
- TCP4 (TCP family transcription factor 4)
- TCP5 (TEOSINTE BRANCHED 1, cycloidea and PCF transcription factor 5)
- UBA2A (UBP1-associated protein 2A)
- UGT76B1 (UDP-Glycosyltransferase superfamily protein)
- UPL5 (ubiquitin protein ligase 5)
- URH2 (uridine-ribohydrolase 2)
- WRKY22 (WRKY family transcription factor)
- WRKY30 (WRKY DNA-binding protein 30)
- WRKY53 (WRKY family transcription factor)
- WRKY70 (WRKY DNA-binding protein 70)
- YLS7 (trichome birefringence-like protein (DUF828))
- YLS9 (Late embryogenesis abundant (LEA) hydroxyproline-rich glycoprotein family)

GO term: plant organ senescence
A plant organ developmental process during which a plant dismantles cellular components to reclaim the cellular building blocks and nutrients that have been deposited in the plant organs during growth.
Identifier: GO:0090693
Parent terms: is a developmental process; part of plant organ development
Child terms with annotated genes: leaf senescence (129); floral organ senescence (6)
